# G2/M transition of mitotic cell cycle

Organism: Xenopus tropicalis
Source: Gene Ontology annotations
Aspect: biological process
Evidence codes: IBA biological aspect of ancestor; IEA electronic annotation; ISS sequence or structural similarity

The mitotic cell cycle transition by which a cell in G2 commits to M phase. The process begins when the kinase activity of M cyclin/CDK complex reaches a threshold high enough for the cell cycle to proceed. This is accomplished by activating a positive feedback loop that results in the accumulation of unphosphorylated and active M cyclin/CDK complex.

Genes annotated directly (2):
- foxm1 (forkhead box M1): acts upstream of or within, IEA
- cdk14 (cyclin-dependent kinase 14): acts upstream of or within, ISS | involved in, IBA

Genes annotated directly: acts upstream of or within, ISS (5):
- arpp19 (cAMP regulated phosphoprotein 19kDa)
- ensa (endosulfine alpha)
- fbxl15 (F-box and leucine-rich repeat protein 15)
- kdm8 (lysine (K)-specific demethylase 8)
- mastl (microtubule associated serine/threonine kinase like)

Genes annotated directly: involved in, IBA (10):
- cdc25a (cell division cycle 25A)
- cdc25b (cell division cycle 25B)
- cdc25c (cell division cycle 25C)
- cdk1 (cyclin-dependent kinase 1)
- cdk10 (cyclin-dependent kinase 10)
- cdk2 (cyclin-dependent kinase 2)
- cdk4 (cyclin-dependent kinase 4)
- cdk6 (cyclin-dependent kinase 6)
- tpd52l1 (tumor protein D52 like 1)
- XB5832479 (provisional ortholog of cell division cycle 25C)

Identifier: GO:0000086
Synonyms: mitotic G2/M transition
Parent terms: is a mitotic cell cycle phase transition; is a cell cycle G2/M phase transition
